Sycp2
Mus musculus, miEAA, miRTarBase mature

microRNAs (5):
mmu-miR-302c-3p, mmu-miR-669m-3p, mmu-miR-664-3p, mmu-miR-467f, mmu-miR-466f-3p
